Organism: Rattus norvegicus
Source: Gene Ontology annotations
Aspect: biological process
Evidence codes: IBA biological aspect of ancestor; IDA direct assay; IEA electronic annotation; IMP mutant phenotype; ISO sequence orthology; ISS sequence or structural similarity; NAS non-traceable author statement

Genes annotated directly (22):
- Creb1 (cAMP responsive element binding protein 1): involved in, IEA; ISO
- Ctdspl2 (CTD small phosphatase like 2): involved in, ISS; IEA; ISO
- Cyp2j4 (cytochrome P450, family 2, subfamily j, polypeptide 4): involved in, IMP PMID:29656108
- Ddb1 (damage-specific DNA binding protein 1): involved in, ISS; ISO
- Dgat2 (diacylglycerol O-acyltransferase 2): involved in, IMP PMID:17526931
- Foxo1 (forkhead box O1): acts upstream of or within, ISO | involved in, ISS; IBA; IEA; ISO
- Gcg (glucagon): acts upstream of or within, ISO | involved in, IBA
- Gpt (glutamic--pyruvic transaminase): involved in, IDA PMID:25865565
- Hif1a (hypoxia inducible factor 1 subunit alpha): involved in, IMP PMID:24177414
- Hnf4a (hepatocyte nuclear factor 4, alpha): involved in, IMP PMID:16893891; IDA PMID:19651776; IMP PMID:24177414
- Kat2a (lysine acetyltransferase 2A): acts upstream of or within, ISO | involved in, IEA
- Kat2b (lysine acetyltransferase 2B): acts upstream of or within, ISO | involved in, IEA
- Oprm1 (opioid receptor, mu 1): involved in, IMP PMID:34270714
- Ppp4r3a (protein phosphatase 4, regulatory subunit 3A): acts upstream of or within, ISO | involved in, IEA
- Prkaa1 (protein kinase AMP-activated catalytic subunit alpha 1): involved in, NAS PMID:11903059
- Prkag1 (protein kinase AMP-activated non-catalytic subunit gamma 1): involved in, IBA
- Prkag2 (protein kinase AMP-activated non-catalytic subunit gamma 2): involved in, IBA
- Prkag3 (protein kinase AMP-activated non-catalytic subunit gamma 3): involved in, IBA
- Ptpn2 (protein tyrosine phosphatase, non-receptor type 2): involved in, ISS; ISO
- Sirt1 (sirtuin 1): involved in, IMP PMID:21212096; ISO
- Sirt7 (sirtuin 7): involved in, ISS; ISO
- Stk11 (serine/threonine kinase 11): involved in, IMP PMID:17083919

Genes annotated directly: acts upstream of or within, ISO (5):
Ppp4r3b Wdr5 Supt20h Ppara Tcf7l2

Genes annotated directly: involved in, ISO (6):
- Arpp19 (cAMP-regulated phosphoprotein 19)
- Cry1 (cryptochrome circadian regulator 1)
- Nnmt (nicotinamide N-methyltransferase)
- Ppargc1a (PPARG coactivator 1 alpha)
- Prkaca (protein kinase cAMP-activated catalytic subunit alpha)
- Tox4 (TOX high mobility group box family member 4)

GO term: positive regulation of gluconeogenesis
Any process that activates or increases the frequency, rate or extent of gluconeogenesis.
Identifier: GO:0045722
Synonyms: up regulation of gluconeogenesis; up-regulation of gluconeogenesis; upregulation of gluconeogenesis
Parent terms: is a regulation of gluconeogenesis; is a positive regulation of biosynthetic process; is a positive regulation of glucose metabolic process
Regulates: positively regulates gluconeogenesis
